Organism: Mus musculus
Source: Mouse Genome Informatics, Mammalian Phenotype annotations of single-gene genotypes

Genes whose perturbation gives this phenotype (12):
- Dctn6 (dynactin 6): Dctn6<em1(IMPC)J>/Dctn6<em1(IMPC)J>
- Ctcf (CCCTC-binding factor): Ctcf<tm1.1Gfili>/Ctcf<tm1.1Gfili> PMID:22532833
- Med20 (mediator complex subunit 20): Med20<em1(IMPC)J>/Med20<em1(IMPC)J>
- Eomes (eomesodermin): Eomes<tm1Jrt>/Eomes<tm1Jrt> PMID:15788452
- Atp2b1 (ATPase, Ca++ transporting, plasma membrane 1): Atp2b1<tm1b(KOMP)Wtsi>/Atp2b1<tm1b(KOMP)Wtsi>
- Evx1 (even-skipped homeobox 1): Evx1<tm1Mrc>/Evx1<tm1Mrc> PMID:7958869
- Gmnn (geminin): Gmnn<tm1Nyma>/Gmnn<tm1Nyma> PMID:17054725
- Tead4 (TEA domain family member 4): Tead4<tm1Hssk>/Tead4<tm1Hssk> PMID:18083014
- Rybp (RING1 and YY1 binding protein): Rybp<tm1Nisa>/Rybp<tm1Nisa> PMID:16055728
- Cdh1 (cadherin 1): Cdh1<tm1Kem>/Cdh1<tm1Kem> PMID:8058792; Cdh1<tm5(Cdh2)Kem>/Cdh1<tm5(Cdh2)Kem> PMID:17138661; Cdh1<tm2.1Mpst>/Cdh1<tm2.1Mpst> PMID:22479204
- Gnl3 (guanine nucleotide binding protein nucleolar 3): Gnl3<Gt(S4-4B1)Sor>/Gnl3<Gt(S4-4B1)Sor> PMID:22689653
- Prim1 (DNA primase, p49 subunit): Prim1<em1(IMPC)J>/Prim1<em1(IMPC)J>

Phenotype: absent trophectoderm
absence of the outermost layer of cells in the blastodermic vesicle, which will develop into the trophoblast layer and then contact the endometrium and take part in establishing the embryo's means of nutrition
Identifier: MP:0012102
Synonyms: absent trophectoderm layer
Parent terms: is a abnormal trophectoderm morphology
